Organism: Homo sapiens
Source: miEAA, NPInter mature

microRNAs (9):
- hsa-miR-454-3p
- hsa-miR-130a-3p
- hsa-miR-301b-3p
- hsa-miR-3666
- hsa-miR-4295
- hsa-miR-376a-3p
- hsa-miR-376b-3p
- hsa-miR-301a-3p
- hsa-miR-130b-3p

microRNA set: MTND1P9
